Organism: Mus musculus
Source: Alliance of Genome Resources curated wild-type expression
Aspect: anatomical structure

Genes expressed here (8):
- Tnnc1 (troponin C, cardiac/slow skeletal): (TS28, RNA in situ)
- Calm2 (calmodulin 2): (TS28, RNA in situ)
- Slc12a1 (solute carrier family 12, member 1): (TS28, RNA in situ)
- Umod (uromodulin): (TS28, RNA in situ)
- Mt1 (metallothionein 1): (TS28, RNA in situ)
- Clcnka (chloride channel, voltage-sensitive Ka): (TS26, RNA in situ)
- Spp1 (secreted phosphoprotein 1): (TS28, RNA in situ)
- Fxyd2 (FXYD domain-containing ion transport regulator 2): (TS28, RNA in situ)

Structure: postmacula segment of distal straight tubule
Identifier: EMAPA:28402
Parent terms: part of distal straight tubule of renal cortex
